Set: adrb3
Organism: Homo sapiens
Source: Harmonizome dataset GeneRIF Biological Term Annotations
Set type: biological term
Association: gene-biological term associations from literature-supported statements describing functions of genes
Measurement: association by literature curation
adrenoceptor beta 3. The protein encoded by this gene belongs to the family of beta adrenergic receptors, which mediate catecholamine-induced activation of adenylate cyclase through the action of G proteins. This receptor is located mainly in the adipose tissue and is involved in the regulation of lipolysis and thermogenesis. [provided by RefSeq, Feb 2009] (NCBI Entrez Gene Database, 155)

Genes (9):
- APOA1 (apolipoprotein A1)
- PON2 (paraoxonase 2)
- ADRB1 (adrenoceptor beta 1)
- UCP1 (uncoupling protein 1)
- ADRB2 (adrenoceptor beta 2)
- UCP2 (uncoupling protein 2)
- ADRB3 (adrenoceptor beta 3)
- CCL11 (C-C motif chemokine ligand 11)
- FTO (FTO alpha-ketoglutarate dependent dioxygenase)
